PMC10248509-Data Sheet 6.CSV--Autophagy AND GSE58294 DE-genes AND GSE22255 DE-Genes NOT GSE66724 DE-Genes NR4A2
Homo sapiens, Enrichr library Rummagene transcription factors

Study: PMC10248509, GSE58294, GSE22255, GSE66724
Set type: gene sets mined from supplementary tables of open-access papers
Resource: https://rummagene.com/

Genes (21):
- ATG16L1 (autophagy related 16 like 1)
- BAK1 (BCL2 antagonist/killer 1)
- CALCOCO2 (calcium binding and coiled-coil domain 2)
- CFLAR (CASP8 and FADD like apoptosis regulator)
- EIF2S1 (eukaryotic translation initiation factor 2 subunit alpha)
- FAS (Fas cell surface death receptor)
- FOXO3 (forkhead box O3)
- IKBKE (inhibitor of nuclear factor kappa B kinase subunit epsilon)
- ITGB1 (integrin subunit beta 1)
- LAMP1 (lysosome associated membrane protein 1)
- MAP2K7 (mitogen-activated protein kinase kinase 7)
- MBTPS2 (membrane bound transcription factor peptidase, site 2)
- NAMPT (nicotinamide phosphoribosyltransferase)
- PPP1R15A (protein phosphatase 1 regulatory subunit 15A)
- RAB1A (RAB1A, member RAS oncogene family)
- RAF1 (Raf-1 proto-oncogene, serine/threonine kinase)
- RPS6KB1 (ribosomal protein S6 kinase B1)
- SAR1A (secretion associated Ras related GTPase 1A)
- TM9SF1 (transmembrane 9 superfamily member 1)
- TP53 (tumor protein p53)
- WIPI2 (WD repeat domain, phosphoinositide interacting 2)
